Organism: Caenorhabditis elegans
Source: Gene Ontology annotations
Aspect: biological process
Evidence codes: IBA biological aspect of ancestor; IEA electronic annotation; IGI genetic interaction; IMP mutant phenotype

Genes annotated directly (17):
- akir-1 (Akirin): involved in, IMP PMID:30563860
- daf-18 (Phosphatidylinositol 3,4,5-trisphosphate 3-phosphatase and dual-specificity protein phosphatase daf-18): acts upstream of positive effect, IGI with daf-2 (has input daf-16) PMID:11381260
- daf-2 (Insulin-like receptor subunit beta;Protein kinase domain-containing protein;receptor protein-tyrosine kinase): acts upstream of negative effect, IMP (has input daf-16) PMID:11381260; IMP (has input daf-16) PMID:18358814
- daf-28 (uncharacterized protein): acts upstream of negative effect, IMP (has input daf-16) PMID:12654727
- dkf-2 (Serine/threonine-protein kinase dkf-2): acts upstream of negative effect, IMP (happens during response to heat; happens during WBls:0000057; has input daf-16; occurs in intestinal cell) PMID:17728253
- F23F1.5 (Snurportin-1): involved in, IEA
- ima-1 (Importin subunit alpha-1): involved in, IMP PMID:11311162; IEA
- ima-2 (Importin subunit alpha-2): involved in, IMP PMID:11311162; IMP PMID:30563860; IEA
- ima-3 (Importin subunit alpha-3): involved in, IMP PMID:11311162; IMP (has input cebp-1) PMID:31417366; IEA
- imb-1 (Importin N-terminal domain-containing protein): involved in, IEA; IBA
- imb-2 (Importin N-terminal domain-containing protein): involved in, IEA; IBA
- imb-3 (Importin N-terminal domain-containing protein): involved in, IEA; IBA
- npp-10 (Nuclear pore complex protein Nup98): involved in, IMP (has input hcp-4) PMID:28122936; IBA; IEA
- npp-13 (Nuclear pore protein): involved in, IMP PMID:12937276; IMP (has input hcp-4) PMID:28122936; IBA
- npp-20 (Protein SEC13 homolog): involved in, IMP (has input hcp-4) PMID:28122936; IBA
- npp-3 (Nuclear Pore complex Protein): involved in, IMP PMID:12937276
- ran-4 (putative nuclear transport factor 2): involved in, IBA; IEA

Genes annotated directly: involved in, IBA (14):
- F42A6.6 (Hikeshi-like N-terminal domain-containing protein;Hikeshi-like domain-containing protein)
- npp-5 (Nuclear pore complex protein 5)
- npp-11 (Nsp1_C domain-containing protein)
- npp-16 (Nuclear pore complex protein npp-16)
- npp-6 (NUP160 middle TPR domain-containing protein)
- npp-2 (Nuclear pore complex protein Nup85)
- C37C3.12 (Pituitary tumor-transforming gene 1 protein-interacting protein)
- npp-7 (RanBP2-type domain-containing protein)
- npp-8 (Nucleoporin Nup133/Nup155-like C-terminal domain-containing protein;Nucleoporin Nup133/Nup155-like N-terminal domain-containing protein;Nucleoporin_N domain-containing protein)
- tsr-1 (Xpo1 domain-containing protein)
- npp-14 (Nuclear pore complex protein 14)
- ran-1 (GTP-binding nuclear protein ran-1)
- npp-15 (Nuclear pore complex protein 15)
- npp-4 (Nucleoporin p58/p45)

Further genes annotated to more specific terms (3):
F53B2.5, npp-1, npp-19

GO term: protein import into nucleus
The directed movement of a protein from the cytoplasm to the nucleus.
Identifier: GO:0006606
Synonyms: establishment of protein localization to nucleus; protein import into cell nucleus; protein nucleus import; protein transport from cytoplasm to nucleus
Parent terms: is a intracellular protein transport; is a protein localization to nucleus; is a import into nucleus; is a establishment of protein localization to organelle
Child terms with annotated genes: NLS-bearing protein import into nucleus (6)
